# arachidonate-CoA ligase activity

Organism: Drosophila melanogaster
Source: Gene Ontology annotations
Aspect: molecular function
Evidence codes: IEA electronic annotation

Catalysis of the reaction: arachidonate + ATP + CoA = AMP + arachidonoyl-CoA + diphosphate + H+.

Genes annotated directly (1):
- CG3961 (uncharacterized protein): enables, IEA

Identifier: GO:0047676
Parent terms: is a long-chain fatty acid-CoA ligase activity
